Gene set: abnormal interventricular septum thickness
Species: Mus musculus (genes given as human orthologs)
Database: Harmonizome dataset MPO Gene-Phenotype Associations
Description: an anomaly in the thickness of the wall between the two lower chambers of the heart compared to the control (Mammalian Phenotype Ontology, MP_0020136)
Link: http://www.informatics.jax.org/searches/Phat.cgi?id=MP:0020136
Set type: phenotype
Association: gene-phenotype associations from phenotyping studies of knockout mice
Measurement: association by various assays depending on phenotype

Genes (36):
- ABL1 (ABL proto-oncogene 1, non-receptor tyrosine kinase)
- AGTR2 (angiotensin II receptor type 2)
- CAV1 (caveolin 1)
- CAV3 (caveolin 3)
- EFNA1 (ephrin A1)
- FKBP1B (FKBP prolyl isomerase 1B)
- GATA5 (GATA binding protein 5)
- HDAC2 (histone deacetylase 2)
- HEXIM1 (HEXIM P-TEFb complex subunit 1)
- HOXB4 (homeobox B4)
- HSPB8 (heat shock protein family B (small) member 8)
- IDUA (alpha-L-iduronidase)
- IGF2R (insulin like growth factor 2 receptor)
- INS (insulin)
- KDM6A (lysine demethylase 6A)
- KLK3 (kallikrein related peptidase 3)
- LBX1 (ladybird homeobox 1)
- MEN1 (menin 1)
- MMP9 (matrix metallopeptidase 9)
- MYL2 (myosin light chain 2)
- MYLK3 (myosin light chain kinase 3)
- OPA3 (outer mitochondrial membrane lipid metabolism regulator OPA3)
- PAX3 (paired box 3)
- PDLIM3 (PDZ and LIM domain 3)
- PEPD (peptidase D)
- PNPLA2 (patatin like domain 2, triacylglycerol lipase)
- PPARG (peroxisome proliferator activated receptor gamma)
- PTPN11 (protein tyrosine phosphatase non-receptor type 11)
- RAF1 (Raf-1 proto-oncogene, serine/threonine kinase)
- RYR2 (ryanodine receptor 2)
- SH3PXD2B (SH3 and PX domains 2B)
- SLC39A4 (solute carrier family 39 member 4)
- SOS1 (SOS Ras/Rac guanine nucleotide exchange factor 1)
- SOX4 (SRY-box transcription factor 4)
- TNNI3 (troponin I3, cardiac type)
- TXNRD2 (thioredoxin reductase 2)
